GO term: response to hypoxia
Species: Macaca mulatta
Database: Gene Ontology annotations
Description: Any process that results in a change in state or activity of a cell or an organism (in terms of movement, secretion, enzyme production, gene expression, etc.) as a result of a stimulus indicating lowered oxygen tension. Hypoxia, defined as a decline in O2 levels below normoxic levels of 20.8 - 20.95%, results in metabolic adaptation at both the cellular and organismal level.
Identifier: GO:0001666
Synonyms: response to hypoxic stress; response to lowered oxygen tension
Parent terms: is a response to stress; is a response to decreased oxygen levels
Child terms with annotated genes: detection of hypoxia (1); cellular response to hypoxia (58)
Aspect: biological process
Evidence codes: IBA biological aspect of ancestor; IEA electronic annotation; ISS sequence or structural similarity

Genes annotated directly (7):
- VEGFA (vascular endothelial growth factor A): involved in, IBA; IEA
- DDIT4 (DNA damage inducible transcript 4): involved in, IEA; IBA
- PLEKHN1 (pleckstrin homology domain containing N1): involved in, IBA; IEA
- ANG (angiogenin): involved in, ISS
- CHRNA7 (cholinergic receptor nicotinic alpha 7 subunit): involved in, IEA; ISS
- TGFB3 (transforming growth factor beta 3): involved in, IEA; ISS
- PML (PML nuclear body scaffold): involved in, IEA; ISS

Genes annotated directly: involved in, IEA (48):
CXCR4, RYR2, DPP4, PLOD1, COXFA4L2, LOXL2, TGFB1, ITPR1, SMAD4, CITED2, SRF, KCNMA1, CBFA2T3, REST, EGLN2, ADA, EGR1, LONP1, RYR1, HMOX2, ARNT2, TGFB2, ASCL2, ARNT, LIMD1,
UCP2, TM9SF4, EP300, HSP90B1, MYOCD, ALAS2, PLOD2, A0A5F7ZAL9, SMAD3, AJUBA, WTIP, EGLN1, ADAM17, ALKBH5, TH, CHRNB2, CLDN3, NOS1, CIAO3, PIN1, MT3, ITPR2, USF1

Genes annotated directly: involved in, IBA (6):
- PGF (placental growth factor)
- NGB (neuroglobin)
- VEGFD (vascular endothelial growth factor D)
- MMP2 (matrix metallopeptidase 2)
- VEGFC (vascular endothelial growth factor C)
- VEGFB (vascular endothelial growth factor B)

Further genes annotated to more specific terms (50):
- PGK1 (phosphoglycerate kinase 1)
- RGCC (regulator of cell cycle)
- NDRG1 (N-myc downstream regulated 1)
- ZFP36L1 (ZFP36 ring finger protein like 1)
- BAD (BCL2 associated agonist of cell death)
- ACAA2 (acetyl-CoA acyltransferase 2)
- NPEPPS (aminopeptidase puromycin sensitive)
- MYC (MYC proto-oncogene, bHLH transcription factor)
- HYOU1 (hypoxia up-regulated 1)
- TP53 (tumor protein p53)
- HP1BP3 (heterochromatin protein 1 binding protein 3)
- NOP53 (NOP53 ribosome biogenesis factor)
- MDM4 (MDM4 regulator of p53)
- ADO (2-aminoethanethiol dioxygenase)
- RORA (RAR related orphan receptor A)
- SIRT1 (sirtuin 1)
- PDK3 (pyruvate dehydrogenase kinase 3)
- SUV39H2 (SUV39H2 histone lysine methyltransferase)
- TERT (telomerase reverse transcriptase)
- NFE2L2 (NFE2 like bZIP transcription factor 2)
- HIF1A (hypoxia inducible factor 1 subunit alpha)
- PTGS2 (prostaglandin-endoperoxide synthase 2)
- PINK1 (PTEN induced kinase 1)
- SFRP1 (secreted frizzled related protein 1)
- TBL2 (transducin beta like 2)
- CCND2 (cyclin D2)
- PDK1 (pyruvate dehydrogenase kinase 1)
- HIF3A (hypoxia inducible factor 3 subunit alpha)
- FMN2 (formin 2)
- ADAM8 (ADAM metallopeptidase domain 8)
- PTGIS (prostaglandin I2 synthase)
- CA3 (carbonic anhydrase 3)
- EPAS1 (endothelial PAS domain protein 1)
- NKX3-1 (NK3 homeobox 1)
- FAM162A (family with sequence similarity 162 member A)
- SLC8A3 (solute carrier family 8 member A3)
- NOTCH1 (notch receptor 1)
- SUV39H1 (SUV39H1 histone lysine methyltransferase)
- MTOR (mechanistic target of rapamycin kinase)
- ANGPT4 (angiopoietin 4)
- MDM2 (MDM2 proto-oncogene)
- GATA6 (GATA binding protein 6)
- SIRT2 (sirtuin 2)
- UBQLN1 (ubiquilin 1)
- FABP1 (fatty acid binding protein 1)
- P4HB (prolyl 4-hydroxylase subunit beta)
- EGLN3 (egl-9 family hypoxia inducible factor 3)
- CPEB2 (cytoplasmic polyadenylation element binding protein 2)
- LMNA (lamin A/C)
- ATF2 (activating transcription factor 2)
